Organism: Homo sapiens
Source: TransmiR v3, ChIP-seq

Level 1: binding at a predicted promoter (51):
hsa-let-7i hsa-mir-10394 hsa-mir-10399 hsa-mir-10a hsa-mir-12135 hsa-mir-12136 hsa-mir-128-1 hsa-mir-1537 hsa-mir-191 hsa-mir-3180-2 hsa-mir-3180-3 hsa-mir-3181 hsa-mir-3193 hsa-mir-3194 hsa-mir-335 hsa-mir-3934 hsa-mir-425 hsa-mir-4486 hsa-mir-4515 hsa-mir-4635 hsa-mir-4677 hsa-mir-4729 hsa-mir-4737 hsa-mir-4741 hsa-mir-4751
hsa-mir-4754 hsa-mir-4761 hsa-mir-4784 hsa-mir-4804 hsa-mir-5194 hsa-mir-548al hsa-mir-548n hsa-mir-548z hsa-mir-550a-2 hsa-mir-550a-3 hsa-mir-568 hsa-mir-5787 hsa-mir-6070 hsa-mir-617 hsa-mir-618 hsa-mir-625 hsa-mir-629 hsa-mir-6511a-2 hsa-mir-6716 hsa-mir-6764 hsa-mir-6770-2 hsa-mir-6770-3 hsa-mir-6800 hsa-mir-7-3 hsa-mir-933
hsa-mir-9903

Level 2: binding at a promoter supported by high-throughput data (32):
hsa-mir-3655, hsa-mir-4775, hsa-mir-340, hsa-mir-378a, hsa-mir-4800, hsa-mir-4796, hsa-mir-6832, hsa-mir-6802, hsa-mir-6790, hsa-mir-1236, hsa-mir-1233-1, hsa-mir-624, hsa-mir-612, hsa-mir-499a, hsa-mir-1909, hsa-mir-937, hsa-mir-6075, hsa-mir-6885, hsa-mir-5695, hsa-mir-6508, hsa-mir-6803, hsa-mir-21, hsa-mir-1180, hsa-mir-6079, hsa-mir-6804,
hsa-mir-7851, hsa-mir-3122, hsa-mir-5692b, hsa-mir-3153, hsa-mir-6848, hsa-mir-1233-2, hsa-mir-6799

Transcription factor: OVOL1 (ovo like transcriptional repressor 1)
